Primary congenital glaucoma
Homo sapiens, Human Phenotype Ontology gene annotations

Identifier: HP:0008007
Parent terms: is a Developmental glaucoma

Genes with this phenotype in their diseases (6):
- ADAMTSL1 (ADAMTS like 1): Microcephaly-facial dysmorphism-ocular anomalies-multiple congenital anomalies syndrome (ORPHA:521445, frequent)
- CYP1B1 (cytochrome P450 family 1 subfamily B member 1): Glaucoma 3, Primary Infantile, B (OMIM:600975)
- LMX1B (LIM homeobox transcription factor 1 beta): Nail-patella syndrome (ORPHA:2614, occasional)
- LTBP2 (latent transforming growth factor beta binding protein 2): Glaucoma 3, Primary Infantile, B (OMIM:600975); glaucoma 3, primary congenital, D (OMIM:613086)
- RPS19 (ribosomal protein S19): Diamond-Blackfan anemia 1 (OMIM:105650, 2/55)
- TEK (TEK receptor tyrosine kinase): Glaucoma 3, Primary Infantile, B (OMIM:600975)
